Carney complex
Homo sapiens, GenCC gene-disease validity submissions

Identifier: MONDO:0015285

Genes (1):
- PRKAR1A (protein kinase cAMP-dependent type I regulatory subunit alpha): supportive (autosomal dominant, Orphanet) PMID:20301463
